Organism: Mus musculus
Source: miEAA, GO Annotations indirect mature

microRNAs (118):
mmu-let-7b-5p, mmu-let-7c-5p, mmu-miR-10a-5p, mmu-miR-10b-5p, mmu-miR-1187, mmu-miR-1191a, mmu-miR-1192, mmu-miR-1195, mmu-miR-1198-5p, mmu-miR-1199-5p, mmu-miR-122-5p, mmu-miR-124-3p, mmu-miR-125a-5p, mmu-miR-125b-5p, mmu-miR-126a-3p, mmu-miR-129-5p, mmu-miR-132-3p, mmu-miR-136-5p, mmu-miR-138-5p, mmu-miR-143-3p, mmu-miR-143-5p, mmu-miR-146b-5p, mmu-miR-148a-3p, mmu-miR-148b-3p, mmu-miR-149-5p,
mmu-miR-152-3p, mmu-miR-15a-5p, mmu-miR-17-5p, mmu-miR-181a-5p, mmu-miR-181b-5p, mmu-miR-181c-5p, mmu-miR-181d-5p, mmu-miR-195a-5p, mmu-miR-1960, mmu-miR-199a-5p, mmu-miR-19b-3p, mmu-miR-200a-3p, mmu-miR-200b-3p, mmu-miR-200c-3p, mmu-miR-204-5p, mmu-miR-217-5p, mmu-miR-2183, mmu-miR-219a-5p, mmu-miR-22-3p, mmu-miR-223-3p, mmu-miR-24-3p, mmu-miR-26a-5p, mmu-miR-290a-5p, mmu-miR-292a-5p, mmu-miR-297a-5p,
mmu-miR-297b-5p, mmu-miR-297c-5p, mmu-miR-298-5p, mmu-miR-29a-3p, mmu-miR-29b-3p, mmu-miR-301b-3p, mmu-miR-3065-5p, mmu-miR-3074-1-3p, mmu-miR-3075-5p, mmu-miR-3089-5p, mmu-miR-30e-5p, mmu-miR-324-3p, mmu-miR-329-3p, mmu-miR-339-5p, mmu-miR-340-3p, mmu-miR-340-5p, mmu-miR-342-3p, mmu-miR-344-3p, mmu-miR-344c-3p, mmu-miR-344d-3p, mmu-miR-344e-3p, mmu-miR-3473c, mmu-miR-34a-5p, mmu-miR-34b-5p, mmu-miR-361-5p,
mmu-miR-362-3p, mmu-miR-362-5p, mmu-miR-363-5p, mmu-miR-370-3p, mmu-miR-377-3p, mmu-miR-410-3p, mmu-miR-425-5p, mmu-miR-450b-5p, mmu-miR-451a, mmu-miR-466a-5p, mmu-miR-466d-5p, mmu-miR-466e-5p, mmu-miR-466f, mmu-miR-466f-3p, mmu-miR-466i-3p, mmu-miR-466i-5p, mmu-miR-466k, mmu-miR-466l-3p, mmu-miR-466l-5p, mmu-miR-466n-3p, mmu-miR-466p-5p, mmu-miR-495-3p, mmu-miR-511-3p, mmu-miR-511-5p, mmu-miR-532-5p,
mmu-miR-539-5p, mmu-miR-541-5p, mmu-miR-543-3p, mmu-miR-546, mmu-miR-665-3p, mmu-miR-669f-3p, mmu-miR-675-3p, mmu-miR-692, mmu-miR-694, mmu-miR-706, mmu-miR-709, mmu-miR-742-3p, mmu-miR-758-3p, mmu-miR-759, mmu-miR-7b-5p, mmu-miR-804, mmu-miR-876-5p, mmu-miR-9-5p

microRNA set: heterochromatin (GO:0000792)
